Notch receptor processing
Mus musculus, Gene Ontology annotations

The series of successive proteolytic cleavages of the Notch protein, which result in an active form of the receptor.

Identifier: GO:0007220
Synonyms: N receptor processing
Parent terms: is a protein metabolic process
Child terms with annotated genes: Notch receptor processing, ligand-dependent (1); Notch receptor processing, ligand-independent (1)
Aspect: biological process
Evidence codes: IBA biological aspect of ancestor; IDA direct assay; IEA electronic annotation; IMP mutant phenotype; ISO sequence orthology; ISS sequence or structural similarity; NAS non-traceable author statement

Genes annotated directly (10):
- Adam10 (a disintegrin and metallopeptidase domain 10): involved in, NAS PMID:12354787
- Dner (delta/notch-like EGF repeat containing): acts upstream of or within, IDA PMID:15965470
- Aph1b (aph1 homolog B, gamma secretase subunit): involved in, NAS PMID:10206645; IBA; ISO
- Ncstn (nicastrin): involved in, NAS PMID:10206645; IBA; IEA; ISO
- Psen1 (presenilin 1): acts upstream of or within, IMP (occurs in neuron) PMID:10206645; IMP PMID:12391611; IMP (occurs in fibroblast) PMID:20130175 | involved in, IEA; ISO
- Aph1c (aph1 homolog C, gamma secretase subunit): involved in, IBA; ISO
- Adam17 (a disintegrin and metallopeptidase domain 17): involved in, ISS; IEA; ISO
- Psenen (presenilin enhancer gamma secretase subunit): acts upstream of or within, IMP (occurs in fibroblast) PMID:20130175 | involved in, NAS PMID:10206645; IBA
- Aph1a (aph1 homolog A, gamma secretase subunit): acts upstream of or within, IMP (occurs in fibroblast) PMID:20130175 | involved in, NAS PMID:10206645; IBA; IEA; ISO
- Galnt11 (polypeptide N-acetylgalactosaminyltransferase 11): involved in, ISS

Complexes and other annotated entities (4):
- Gamma-secretase complex, Aph1a-Psen1 variant: involved in, NAS PMID:10206645
- Gamma-secretase complex, Aph1a-Psen2 variant: involved in, NAS PMID:10206645
- Gamma-secretase complex, Aph1b-Psen1 variant: involved in, NAS PMID:10206645
- Gamma-secretase complex, Aph1b-Psen2 variant: involved in, NAS PMID:10206645

Further genes annotated to more specific terms (2):
- Psen2 (presenilin 2)
- Tm2d3 (TM2 domain containing 3)
